# lethal congenital contracture syndrome 5

Organism: Mus musculus
Source: Alliance of Genome Resources disease annotations
Evidence codes: IEA electronic annotation

A lethal congenital contracture syndrome characterized by decreased fetal movements, joint contractures, hypotonia, skeletal abnormalities with thin bones, and brain and retinal hemorrhages that has material basis in homozygous mutation in the DNM2 gene on chromosome 19p13.

Associated genes (1):
- Dnm2 (dynamin 2): implicated via orthology, IEA based on DNM2 (Hsa)

Identifier: DOID:0061261
Synonyms: FETAL AKINESIA-CEREBRAL AND RETINAL HEMORRHAGE SYNDROME; LCCS5; lethal centronuclear myopathy, autosomal recessive
Parent terms: is a lethal congenital contracture syndrome
